Organism: Homo sapiens
Source: Harmonizome dataset InterPro Predicted Protein Domain Annotations
Set type: protein domain
Association: protein-protein domain associations by sequence similarity to domain signatures
Measurement: association by computational motif search

Genes (19):
- CRBN (cereblon)
- DKC1 (dyskerin pseudouridine synthase 1)
- EIF2D (eukaryotic translation initiation factor 2D)
- EOLA1 (endothelium and lymphocyte associated ASCH domain 1)
- EOLA2 (endothelium and lymphocyte associated ASCH domain 2)
- LONP1 (lon peptidase 1, mitochondrial)
- LONP2 (lon peptidase 2, peroxisomal)
- LONRF1 (LON peptidase N-terminal domain and ring finger 1)
- LONRF2 (LON peptidase N-terminal domain and ring finger 2)
- LONRF3 (LON peptidase N-terminal domain and ring finger 3)
- MCTS1 (MCTS1 re-initiation and release factor)
- NIP7 (nucleolar pre-rRNA processing protein NIP7)
- NSUN6 (NOP2/Sun RNA methyltransferase 6)
- PAPSS1 (3'-phosphoadenosine 5'-phosphosulfate synthase 1)
- PAPSS2 (3'-phosphoadenosine 5'-phosphosulfate synthase 2)
- THYN1 (thymocyte nuclear protein 1)
- TRIP4 (thyroid hormone receptor interactor 4)
- UHRF1 (ubiquitin like with PHD and ring finger domains 1)
- UHRF2 (ubiquitin like with PHD and ring finger domains 2)

Gene set: PUA-like domain
Link: https://www.ebi.ac.uk/interpro/entry/IPR015947
